Disease: Chronic Airflow Obstruction
Species: Homo sapiens
Database: DisGeNET, all sources
UMLS: C1527303
Class: Disease or Syndrome

Score 0.3 or more (33):
- KLF5 (KLF transcription factor 5)
- CD8A (CD8 subunit alpha)
- CYP1A1 (cytochrome P450 family 1 subfamily A member 1)
- CYP1A2 (cytochrome P450 family 1 subfamily A member 2)
- DSP (desmoplakin)
- ELN (elastin)
- EPHX1 (epoxide hydrolase 1)
- FOXO3 (forkhead box O3)
- CXCL1 (C-X-C motif chemokine ligand 1)
- CXCL2 (C-X-C motif chemokine ligand 2)
- HDAC2 (histone deacetylase 2)
- HMOX1 (heme oxygenase 1)
- HTR2A (5-hydroxytryptamine receptor 2A)
- IL6 (interleukin 6)
- CXCL8 (C-X-C motif chemokine ligand 8)
- MMP1 (matrix metallopeptidase 1)
- MMP9 (matrix metallopeptidase 9)
- MMP14 (matrix metallopeptidase 14)
- NOS2 (nitric oxide synthase 2)
- NOS3 (nitric oxide synthase 3)
- SERPINA1 (serpin family A member 1)
- SFTPD (surfactant protein D)
- SOD3 (superoxide dismutase 3)
- TGFB1 (transforming growth factor beta 1)
- TNF (tumor necrosis factor)
- TNNT2 (troponin T2, cardiac type)
- TP53 (tumor protein p53)
- FAM13A (family with sequence similarity 13 member A)
- RAPGEF3 (Rap guanine nucleotide exchange factor 3)
- MTCL1 (microtubule crosslinking factor 1)
- TRPV4 (transient receptor potential cation channel subfamily V member 4)
- EEFSEC (eukaryotic elongation factor, selenocysteine-tRNA specific)
- MIR218-2 (microRNA 218-2)

Score below 0.1, mostly text-mined (2):
- EPX (eosinophil peroxidase)
- COPD (Pulmonary disease, chronic obstructive, severe early-onset)
